# protein kinase A binding

Organism: Mus musculus
Source: Gene Ontology annotations
Aspect: molecular function
Evidence codes: IBA biological aspect of ancestor; IDA direct assay; IEA electronic annotation; IMP mutant phenotype; IPI physical interaction; ISA sequence alignment; ISO sequence orthology; ISS sequence or structural similarity; NAS non-traceable author statement

Binding to a protein kinase A.

Genes annotated directly (18):
- Rdx (radixin): enables, ISO; IEA
- Pakap (paralemmin A kinase anchor protein): enables, IPI with PR:P12367 (has input PR:P12367) PMID:9497389
- Akap12 (A kinase anchor protein 12): enables, IEA
- Dact3 (dishevelled-binding antagonist of beta-catenin 3): enables, IDA PMID:21718540
- Akap4 (A kinase anchor protein 4): enables, IPI with Prkar1a PMID:9852104; IBA
- Lrrk2 (leucine-rich repeat kinase 2): enables, IPI with Prkar2b PMID:24464040; IEA; ISO
- Myrip (myosin VIIA and Rab interacting protein): enables, IPI with UniProtKB:P12367 PMID:17827149; ISO
- Nbea (neurobeachin): enables, NAS PMID:11102458
- Akap3 (A kinase anchor protein 3): enables, IMP PMID:10319321; IBA
- Akap6 (A kinase anchor protein 6): enables, ISO; IEA
- Dact2 (dishevelled-binding antagonist of beta-catenin 2): enables, IDA PMID:21718540
- Gskip (GSK3B interacting protein): enables, IBA; IEA; ISO
- Dact1 (dishevelled-binding antagonist of beta-catenin 1): enables, IDA PMID:21718540; ISS; IEA; ISO
- Lrba (LPS-responsive beige-like anchor): enables, ISA PMID:11254716
- Akain1 (A kinase anchor inhibitor 1): enables, IDA PMID:25653177; ISS; IEA; ISO
- Sphkap (SPHK1 interactor, AKAP domain containing): enables, IPI with Adcyap1r1 (occurs in fibroblast; has input Adcyap1r1) PMID:22084075; IBA; ISO
- Akap11 (A kinase anchor protein 11): enables, IBA
- Akap10 (A kinase anchor protein 10): enables, IEA; ISO; ISS PMID:9326583

Genes annotated directly: enables, IEA; ISO (7):
Akap7, Ezr, Wasf1, Rara, Rps3, Akap17a, Wasf2

Genes annotated directly: enables, ISO (5):
- Akap17b (A kinase anchor protein 17B)
- Crybg3 (beta-gamma crystallin domain containing 3)
- Akap13 (A kinase anchor protein 13)
- Gria1 (glutamate receptor, ionotropic, AMPA1 (alpha 1))
- Akap14 (A kinase anchor protein 14)

Further genes annotated to more specific terms (27):
Acbd3 Akap1 Akap19 Akap5 Akap8 Akap8l Akap9 Arfgef1 Arfgef2 Csk Gsk3a Gsk3b Kcnq1 Pja2 Pkia Prkaca Prkar1a Prkar1b Prkar2a Prkar2b Prrc1 Rab13 Ryr2 Smo Sox9
Spatc1l Wasf3

Identifier: GO:0051018
Synonyms: PKA binding
Parent terms: is a protein binding
Child terms with annotated genes: protein kinase A catalytic subunit binding (16); protein kinase A regulatory subunit binding (24)
